GALANTAMINE
Homo sapiens, DGIdb

Targets (7):
- ACHE (acetylcholinesterase (Yt blood group)): inhibitor; ChEMBL, DTC, GuideToPharmacology, TEND, TTD, TdgClinicalTrial
- APOE (apolipoprotein E): PharmGKB
- BCHE (butyrylcholinesterase): DTC
- CHRNA7 (cholinergic receptor nicotinic alpha 7 subunit): PharmGKB
- CYP2D6 (cytochrome P450 family 2 subfamily D member 6 (gene/pseudogene)): FDA, PharmGKB
- IDH1 (isocitrate dehydrogenase (NADP(+)) 1): DTC
- PRKCE (protein kinase C epsilon): PharmGKB
